Set: cellular macromolecule biosynthetic process (GO:0034645)
Species: Saccharomyces cerevisiae
Database: YeastEnrichr library GO Biological Process 2018
Set type: genes annotated to a Gene Ontology biological process

Genes (66):
- SNU13 (RNA binding protein SNU13)
- RFA1 (replication factor A subunit protein RFA1)
- RPL8B (60S ribosomal protein eL8 RPL8B)
- RPS23A (40S ribosomal protein uS12 RPS23A)
- RLP24 (ATPase-activating ribosome biosynthesis protein)
- RTS2 (Rts2p)
- TEF2 (translation elongation factor EF-1 alpha)
- PLM2 (Plm2p)
- STB5 (Stb5p)
- STM1 (Stm1p)
- CCR4 (CCR4-NOT core exoribonuclease subunit CCR4)
- TEF1 (translation elongation factor EF-1 alpha)
- RPL24B (60S ribosomal protein eL24 RPL24B)
- HUR1 (Hur1p)
- RPS5 (40S ribosomal protein uS7 RPS5)
- YCL001W-A (uncharacterized protein)
- NHP2 (snoRNA-binding protein NHP2)
- CIC1 (Cic1p)
- TOS4 (Tos4p)
- MEC1 (protein kinase MEC1)
- RFA2 (Rfa2p)
- TOF1 (Tof1p)
- BRE2 (Bre2p)
- DOM34 (ribosome dissociation factor DOM34)
- RPS14B (40S ribosomal protein uS11 RPS14B)
- RPL8A (60S ribosomal protein eL8 RPL8A)
- MRPL27 (mitochondrial 54S ribosomal protein mL41 MRPL27)
- MRP10 (mitochondrial 37S ribosomal protein mS37 MRP10)
- RRF1 (Rrf1p)
- SKI7 (Ski7p)
- TUF1 (translation elongation factor Tu)
- MRPL40 (mitochondrial 54S ribosomal protein uL24m MRPL40)
- PIF1 (DNA helicase PIF1)
- RPL24A (60S ribosomal protein eL24 RPL24A)
- RPL1A (60S ribosomal protein uL1 RPL1A)
- EFB1 (translation elongation factor 1 subunit beta)
- BUR2 (Bur2p)
- SLX4 (Slx4p)
- YCL001W-B (uncharacterized protein)
- TOP1 (DNA topoisomerase 1)
- RRM3 (DNA helicase)
- CAM1 (translation elongation factor EF1B gamma)
- POL3 (DNA-directed DNA polymerase delta POL3)
- SGV1 (cyclin-dependent serine/threonine protein kinase SGV1)
- POL1 (DNA-directed DNA polymerase alpha catalytic subunit POL1)
- RPS23B (40S ribosomal protein uS12 RPS23B)
- UTP30 (Utp30p)
- SUP35 (translation termination factor GTPase eRF3)
- RPL1B (60S ribosomal protein uL1 RPL1B)
- RPS14A (40S ribosomal protein uS11 RPS14A)
- RFA3 (Rfa3p)
- RIA1 (GTPase RIA1)
- HEF3 (translation elongation factor EF-3)
- SWT1 (mRNA-processing endoribonuclease)
- TEF4 (translation elongation factor EF1B gamma)
- ECO1 (Eco1p)
- PRI1 (DNA primase subunit PRI1)
- SKN7 (kinase-regulated stress-responsive transcription factor SKN7)
- RSM7 (mitochondrial 37S ribosomal protein uS7m RSM7)
- MRPS18 (mitochondrial 37S ribosomal protein uS11m MRPS18)
- TEA1 (Tea1p)
- TYE7 (Tye7p)
- PRI2 (DNA primase subunit PRI2)
- MRPS12 (mitochondrial 37S ribosomal protein uS12m MRPS12)
- SNU114 (U5 snRNP GTPase SNU114)
- YGR201C (uncharacterized protein)
